Organism: Drosophila melanogaster
Source: Gene Ontology annotations
Aspect: molecular function
Evidence codes: IBA biological aspect of ancestor; IDA direct assay; IEA electronic annotation; IKR key residues; ISM sequence model; ISS sequence or structural similarity; NAS non-traceable author statement

Genes annotated directly (17):
- apolpp (apolipophorin): enables, IDA PMID:10393207
- CG16957 (uncharacterized protein): enables, ISS
- CG3566 (uncharacterized protein): enables, IBA
- Eip75B (Ecdysone-induced protein 75B): enables, IDA PMID:16051145; IDA PMID:19405475; IEA
- glob1 (globin 1): enables, IEA; ISM PMID:10605122; ISM PMID:16420471
- glob2 (globin 2): enables, IEA; ISM PMID:16420471
- glob3 (globin 3): enables, IEA; ISM PMID:16420471
- Gyc88E (Guanylyl cyclase at 88E): enables, IDA PMID:18044974; IEA
- HisT (Histamine transporter): enables, IBA
- Hmt-1 (Heavy metal tolerance factor 1): enables, IBA
- Ho: enables, IBA; IEA
- Hr51 (Hormone receptor 51): enables, IDA PMID:19086271
- Nos (Nitric oxide synthase): enables, NAS PMID:10556972; IEA
- SdhD (Succinate dehydrogenase, subunit D): enables, ISS; IBA
- spo (spook): enables, IEA; ISM PMID:16949568
- spok (spookier): enables, IEA; ISM PMID:16949568
- v (vermilion): enables, IDA PMID:23333332; IEA; ISS; IBA

Genes annotated directly: enables, IEA; IBA (9):
- Cat (Catalase)
- CatB (Catalase B)
- CG11257 (uncharacterized protein)
- CG5157 (uncharacterized protein)
- CG6870 (uncharacterized protein)
- Cyp18a1 (Cytochrome P450 18a1)
- Cyt-b5 (Cytochrome b5)
- phtm (phantom)
- shop (shopper)

Genes annotated directly: enables, IEA (107):
Cyp6a16 Cyp4p2 Gyc89Db Cyp6a14 CG4009 Cyp6a18 Cyp304a1 Cyp9b2 Cyp4ac3 Pxt Cyp6a9 Cyp4ad1 Cyp6d5 Cyp6g2 Cyp28a5 Cyp4e1 Cyp28d1 CG10211 Cyp308a1 Cyp9c1 Cyp305a1 Cyp309a1 Cyp9b1 Cyp6t1 Cyp4c3
Cyp12d1-d Cyp6d2 Cyp6a17 Cyp6a20 Cyp12b2 Cyp28c1 Cyp12c1 Cyp9f2 Pxn Cyp6a2 Pxd Cyp12a5 Cyp49a1 Cyp4d21 Cyp313a4 Cyt-c1L Cyt-c-p Cyp6d4 Gyc89Da Cyp4d20 Cyp318a1 Cyp4g1 Cyp4g15 Cyp4d8 sad
Cyp6v1 Cyp310a1 Cyp4ac2 mt:CoI pasha cd Cyp309a2 Cyp6a8 Cyp28d2 Cyp4p3 Cyp4ac1 Cyp12d1-p Cyp9h1 Cyp317a1 shd Cyp4d14 Cyp313b1 Cyp312a1 Cyp6a19 Cyp313a2 Cyp6t3 Cyp4d1 CG42331 Cyp4p1 dib
Cyp6a22 Irc Cyp6w1 Cyp6g1 Cyp4aa1 Cyp303a1 Cyt-c-d Cyp313a3 Cyp311a1 Cyp4s3 Gycalpha99B Cyp301a1 Cyp313a1 Fa2h Cyp4d2 Cyp313a5 Cyp6a21 Cyt-b5-r Cyt-c1 Cyp6u1 Cyp316a1 Cyp12e1 Cyp4e2 Cyp6a13 Duox
Eip63E Gycbeta100B cysu Cyp6a23 Cyp12a4 Cyp4e3 Cyp4ae1

Shown not to apply (1):
- Cyp9f3 (Cytochrome P450 9f3): enables, IKR PMID:11179683

GO term: heme binding
Binding to a heme, a compound composed of iron complexed in a porphyrin (tetrapyrrole) ring.
Identifier: GO:0020037
Synonyms: haem binding
Parent terms: is a tetrapyrrole binding
